Organism: Homo sapiens
Source: Human Phenotype Ontology gene annotations

Genes with this phenotype in their diseases (3):
- TSC2 (TSC complex subunit 2): tuberous sclerosis 2 (OMIM:613254, 27/129)
- IFNG (interferon gamma): tuberous sclerosis 2 (OMIM:613254, 27/129)
- TSC1 (TSC complex subunit 1): tuberous sclerosis 1 (OMIM:191100)

Phenotype: Subungual fibromas
The presence of fibromata beneath finger or toenails.
Identifier: HP:0009724
Parent terms: is a Abnormal subungual morphology; is a Fibroma
